OR4F16 (Homo sapiens): relations recorded in curated interaction databases

OR4F16 interacts with UBTFL1 (IntAct/BioGRID) [PMID 32296183].